# autosomal recessive nonsyndromic deafness 84B

Organism: Mus musculus
Source: Alliance of Genome Resources disease annotations
Evidence codes: IEA electronic annotation

An autosomal recessive nonsyndromic deafness that has material basis in mutation in the OTOGL gene on chromosome 12q21.

Associated genes (1):
- Otogl (otogelin-like): implicated via orthology, IEA based on OTOGL (Hsa)

Identifier: DOID:0110530
Synonyms: autosomal recessive deafness 84B; AUTOSOMAL RECESSIVE NONSYNDROMIC HEARING LOSS 84B; DFNB84B; OTOGL-related condition; OTOGL-RELATED DISORDERS
Parent terms: is a autosomal recessive nonsyndromic deafness
